ARF1 (Saccharomyces cerevisiae): relations recorded in curated interaction databases

ARF1 interacts with ARF2 (IntAct/BioGRID) [PMID 11805837, 18467557]; BET1 (BioGRID) [PMID 11970962, 17522384]; CCR4 (BioGRID) [PMID 29158339]; CCT8 (IntAct) [PMID 16429126]; CDC7 (IntAct) [PMID 19013276]; CHC1 (IntAct) [PMID 11805837]; COX20 (BioGRID) [PMID 27550809]; CPT1 (IntAct) [PMID 28183979]; ENO1 (IntAct) [PMID 11805837]; EPT1 (IntAct/BioGRID) [PMID 18467557, 28183979]; FTH1 (IntAct) [PMID 28183979]; GCN1 (IntAct) [PMID 16429126]; GGA1 (BioGRID) [PMID 11124697, 20601958]; GGA2 (BioGRID) [PMID 11124697, 12221117]; GOT1 (IntAct/BioGRID) [PMID 18467557]; IDH2 (IntAct) [PMID 16429126]; INO80 (IntAct) [PMID 16429126]; LSM1 (BioGRID) [PMID 23222640]; NAB2 (BioGRID) [PMID 19840948]; PAB1 (IntAct/BioGRID) [PMID 11805837, 15356266]; RAD50 (IntAct) [PMID 16429126]; RPN1 (BioGRID) [PMID 18757749]; SLF1 (BioGRID) [PMID 22271760]; SSA1 (IntAct/BioGRID) [PMID 19536198, 22940862]; SSA2 (IntAct/BioGRID) [PMID 19536198, 22940862].
ARF1 interacts with SYT1 (BioGRID) [PMID 20841378]; YKT6 (BioGRID) [PMID 17522384].